Organism: Mus musculus
Source: Mouse Genome Informatics, Mammalian Phenotype annotations of single-gene genotypes
Further genes annotated only to more specific terms: 1536

Genes whose perturbation gives this phenotype (265):
- Cadm1: Cadm1<Gt(XI486)Byg>/Cadm1<+> PMID:17130425
- Fgfr1: Fgfr1<tm1.1Upir>/Fgfr1<tm1.1Upir> PMID:12194867
- Itga6: Itga6<tm1Egl>/Itga6<tm1Egl> PMID:9742403
- Dab1: Dab1<tm2Cpr>/Dab1<tm2Cpr> PMID:10959835; Dab1<tm1Bwh>/Dab1<tm1Bwh> PMID:18029196; Dab1<scm-4J>/Dab1<scm-4J>
- Ppard: Ppard<tm1Jps>/Ppard<tm1Jps> PMID:10866668
- Sec23a: Sec23a<Gt(RRE297)Byg>/Sec23a<Gt(RRE297)Byg> PMID:26494538
- Fgfrl1: Fgfrl1<tm1.1Ptew>/Fgfrl1<tm1.1Ptew> PMID:19383940
- Dcc: Dcc<tm1.1Nki>/Dcc<tm1.1Nki> PMID:22358843
- Hprt1: Hprt1<tm1Detl>/Hprt1<tm1Detl> PMID:9413985; Hprt1<tm1Detl>/Y PMID:9413985
- Slc6a4: Slc6a4<tm1Kpl>/Slc6a4<tm1Kpl> PMID:12634480
- Ccdc134: Ccdc134<tm1.2Jhua>/Ccdc134<tm1.2Jhua> PMID:29115376
- Spef2: Spef2<bgh>/Spef2<bgh> PMID:21715716
- Mapk6: Mapk6<em1(IMPC)Mbp>/Mapk6<+>
- Frrs1l: Frrs1l<tm1b(EUCOMM)Hmgu>/Frrs1l<tm1b(EUCOMM)Hmgu> PMID:30692144
- Chd8: Chd8<tm1.1Csbd>/Chd8<+> PMID:30104731
- Prkd2: Prkd2<em1(IMPC)Hmgu>/Prkd2<em1(IMPC)Hmgu>
- Glb1: Glb1<tm1Adz>/Glb1<tm1Adz> PMID:9063740; Glb1<tm1Jmat>/Glb1<tm1Jmat> PMID:9071485
- Celsr3: Celsr3<tm1Agof>/Celsr3<tm1Agof> PMID:15778712
- Crlf2: Crlf2<em1(IMPC)Mbp>/Crlf2<em1(IMPC)Mbp>
- Spast: Spast<tm1b(KOMP)Wtsi>/Spast<tm1b(KOMP)Wtsi>
- Serping1: Serping1<em1(IMPC)Mbp>/Serping1<em1(IMPC)Mbp>
- Kcng4: Kcng4<tm1.1(KOMP)Vlcg>/Kcng4<tm1.1(KOMP)Vlcg>
- Msi2: Msi2<em1(IMPC)Mbp>/Msi2<em1(IMPC)Mbp>
- Cnot9: Cnot9<m1Tc>/Cnot9<m1Tc> PMID:22384391
- Bmp6 (bone morphogenetic protein 6): Bmp6<em1(IMPC)Ccpcz>/Bmp6<em1(IMPC)Ccpcz>
- Gdf6: Gdf6<em1(IMPC)Ccpcz>/Gdf6<+>
- Sh3pxd2a: Sh3pxd2a<tm1b(EUCOMM)Wtsi>/Sh3pxd2a<tm1b(EUCOMM)Wtsi>
- Dscam: Dscam<del17>/Dscam<del17> PMID:21904980
- Kcna1: Kcna1<mceph>/Kcna1<mceph> PMID:17250763
- Gal3st1: Gal3st1<tm1Kho>/Gal3st1<tm1Kho> PMID:11917099; Gal3st1<em1(IMPC)Rbrc>/Gal3st1<em1(IMPC)Rbrc>
- Gjc2: Gjc2<tm1(EGFP)Kwi>/Gjc2<tm1(EGFP)Kwi> PMID:12805295
- Chrna7: Chrna7<tm1Bay>/Chrna7<tm1Bay> PMID:9364063; Chrna7<tm2Bay>/Chrna7<tm2Bay> PMID:10800961
- Ebf2: Ebf2<em1(IMPC)Mbp>/Ebf2<+>
- Phf20l1: Phf20l1<em1(IMPC)Tcp>/Phf20l1<em1(IMPC)Tcp>
- Ids: Ids<tm1Muen>/Y PMID:16505002
- Ccdc28b: Ccdc28b<em1Jlba>/Ccdc28b<em1Jlba> PMID:35653384
- Psen2 (presenilin 2): Psen2<em1(IMPC)Ccpcz>/Psen2<em1(IMPC)Ccpcz>
- Usp14: Usp14<ax-J>/Usp14<ax-J> PMID:5855800
- Notum (notum palmitoleoyl-protein carboxylesterase): Notum<em1(IMPC)Tcp>/Notum<em1(IMPC)Tcp>
- Dclk1: dcl/dcl
- Myo10: Myo10<m1J>/Myo10<m1J> PMID:29229982
- Rela: Rela<tm2.1Gho>/Rela<tm2.1Gho> PMID:20713516
- Aspa: Aspa<nur7>/Aspa<nur7> PMID:26511242; Aspa<nur7>/Aspa<nur7> PMID:38282243
- Ednrb: Ednrb<s-15DttMb>/Ednrb<s-15DttMb> PMID:17901218
- Npm1: Npm1<tm1Ppp>/Npm1<tm1Ppp> PMID:16007073
- Lpo: Lpo<em1Zlu>/Lpo<em1Zlu> PMID:34127712
- Discn: Discn<em1Zhgp>/Discn<em1Zhgp> PMID:34552092
- Arhgef15 (Rho guanine nucleotide exchange factor 15): Arhgef15<tm1.1(KOMP)Vlcg>/Arhgef15<tm1.1(KOMP)Vlcg>
- Gnptg: Gnptg<em1(IMPC)Mbp>/Gnptg<em1(IMPC)Mbp>
- Grik5: Grik5<em1(IMPC)Mbp>/Grik5<em1(IMPC)Mbp>
- Cd247: Cd247<tm1Lov>/Cd247<tm1Lov> PMID:11118151
- Il20rb: Il20rb<tm1b(KOMP)Wtsi>/Il20rb<tm1b(KOMP)Wtsi>
- Gnb1: Gnb1<Gt(prvSStrap)4B8Yiw>/Gnb1<Gt(prvSStrap)4B8Yiw> PMID:20186915
- Apoe: Apoe<tm1(APOE_i4)Sfu>/Apoe<tm1(APOE_i4)Sfu> PMID:10655544
- Apaf1: Apaf1<Gt(IRESBetageo)XIX18Pgr>/Apaf1<Gt(IRESBetageo)XIX18Pgr> PMID:9753320
- Pikfyve (phosphoinositide kinase, FYVE type zinc finger containing): Pikfyve<Gt(AT0926)Wtsi>/Pikfyve<Gt(AT0926)Wtsi> PMID:23047693
- Slc12a6: Slc12a6<gaxp>/Slc12a6<gaxp>
- Gmnc: Gmnc<tm1.1Strc>/Gmnc<tm1.1Strc> PMID:26933123
- Foxn3: Foxn3<Gt(XE749)Byg>/Foxn3<Gt(XE749)Byg> PMID:20691664
- Ppt1: Ppt1<tm1Hof>/Ppt1<tm1Hof> PMID:11717424; Ppt1<tm1Aj>/Ppt1<tm1Aj> PMID:15649713; Ppt1<tm1Hof>/Ppt1<tm1Hof> PMID:22031903
- Fkbp11 (FK506 binding protein 11): Fkbp11<em1(IMPC)Mbp>/Fkbp11<em1(IMPC)Mbp>
- Fbxw18: Fbxw18<em1(IMPC)Ccpcz>/Fbxw18<+>
- Nampt: Nampt<tm1.1(KOMP)Vlcg>/Nampt<+>
- Adgb: Adgb<em1(IMPC)Mbp>/Adgb<em1(IMPC)Mbp>
- Med1: Med1<tm1Rgr>/Med1<tm1Rgr> PMID:10882104
- Rpl10a: Rpl10a<em2Mbar>/Rpl10a<em2Mbar> PMID:36123354
- Slc29a3: Slc29a3<em1(IMPC)Mbp>/Slc29a3<em1(IMPC)Mbp>
- Nubp2 (nucleotide binding protein 2): Nubp2<dor>/Nubp2<dor> PMID:31733190
- Zdhhc3: Zdhhc3<tm1.1(KOMP)Vlcg>/Zdhhc3<tm1.1(KOMP)Vlcg>
- Scube1: Scube1<tm1Rbya>/Scube1<tm1Rbya> PMID:18303018; Scube1<em1(IMPC)Rbrc>/Scube1<em1(IMPC)Rbrc>
- Atrn: Atrn<mg-6J>/Atrn<mg-6J> PMID:11444801; Atrn<mg-3J>/Atrn<mg-3J> PMID:11209055
- Diaph2: Diaph2<Gt(E093H03)Wrst>/Y
- Fbxl3: Fbxl3<em1(IMPC)Ccpcz>/Fbxl3<em1(IMPC)Ccpcz>
- Rb1: Rb1<tm1Brd>/Rb1<tm1Brd> PMID:1406932
- Pdcd6ip: Pdcd6ip<em1(IMPC)Mbp>/Pdcd6ip<em1(IMPC)Mbp>
- Plp1: Plp1<jp>/Y PMID:14169723
- Cln5: Cln5<tm1Pltn>/Cln5<tm1Pltn> PMID:15459177
- Pgap1: Pgap1<tm1Osb>/Pgap1<tm1Osb> PMID:17711852
- Mycbp2: Mycbp2<tm1.1Adia>/Mycbp2<tm1.1Adia> PMID:17901218
- Gpr83: Gpr83<em1(IMPC)Ccpcz>/Gpr83<em1(IMPC)Ccpcz>
- H13: H13<tm1b(KOMP)Wtsi>/H13<tm1b(KOMP)Wtsi>
- Casp3: Casp3<tm1Flv>/Casp3<tm1Flv> PMID:8934524
- Lrrc4b: Lrrc4b<tm1Lex>/Lrrc4b<tm1Lex> PMID:31166939
- Slc9a6: Slc9a6<tm1Dgen>/Y PMID:21964919; Slc9a6<tm1Dgen>/Slc9a6<tm1Dgen> PMID:21964919
- Mycn: Mycn<tm1Knd>/Mycn<tm1Knd> PMID:8404543
- Fig4: Fig4<plt1>/Fig4<plt1> PMID:21655088
- Wnt10b: Wnt10b<tm1e.1(KOMP)Wtsi>/Wnt10b<tm1e.1(KOMP)Wtsi>
- Gba1: Gba1<tm3Ggb>/Gba1<tm3Ggb> PMID:21700325
- Fkbp8: Fkbp8<tm1Kei>/Fkbp8<tm1Kei> PMID:18459960
- Tmem63c: Tmem63c<em1(IMPC)Rbrc>/Tmem63c<em1(IMPC)Rbrc>
- Ivl: Ivl<tm1b(KOMP)Wtsi>/Ivl<tm1b(KOMP)Wtsi>
- Sulf2: Sulf2<tm1Clrm>/Sulf2<tm1Clrm> PMID:16901266
- Dusp8: Dusp8<em1(IMPC)Mbp>/Dusp8<em1(IMPC)Mbp>
- Rtn4rl2: Rtn4rl2<em1(IMPC)Mbp>/Rtn4rl2<em1(IMPC)Mbp>
- En1 (engrailed 1): En1<tm1(Otx2)Wrst>/En1<+> PMID:10490025; En1<tm1Alj>/En1<tm1Alj> PMID:7925010; En1<tm4(en)Alj>/En1<tm4(en)Alj> PMID:9778510; 1 more
- Arhgef2: Arhgef2<em1(IMPC)Mbp>/Arhgef2<em1(IMPC)Mbp>
- Tcf4: Tcf4<em1Bdph>/? PMID:29222403; Tcf4<em2Bdph>/? PMID:29222403
- Ppt2 (palmitoyl-protein thioesterase 2): Ppt2<tm1Hof>/Ppt2<tm1Hof> PMID:11717424
- Casp2: Casp2<em1(IMPC)Mbp>/Casp2<em1(IMPC)Mbp>
- Fmr1: Fmr1<tm1Cgr>/Y PMID:26306459; Fmr1<tm1Usdn>/Y PMID:21220020
- Akt1: Akt1<tm1Mbb>/Akt1<tm1Mbb> PMID:15713641
- Itgb1: Itgb1<tm2Son>/Itgb1<tm2Son> PMID:9553049
- Otc: Otc<spf>/Y PMID:7707692; Otc<spf>/Y PMID:1531355; Otc<spf>/Y PMID:7816342
- Drc2: Ccdc65<em11Gpt>/Ccdc65<em11Gpt> PMID:35844805
- Kif20b: Kif20b<33cex>/Kif20b<33cex> PMID:15755804
- Clcn3: Clcn3<tm1Lamb>/Clcn3<tm1Lamb> PMID:12470859
- Spock3: Spock3<Tg(lacZ)78-8Tyama>/Spock3<Tg(lacZ)78-8Tyama> PMID:25138526
- Wt: Wt/Wt PMID:5814491
- Dync2h1: Dync2h1<Gt(RRM278)Byg>/Dync2h1<lln> PMID:16061793; Dync2h1<Gt(RRM278)Byg>/Dync2h1<Gt(RRM278)Byg> PMID:16061793
- Gata3: Gata3<tm1Jeng>/Gata3<tm1Jeng> PMID:7550312
- Vcp: Vcp<tm1Itl>/Vcp<tm1Itl> PMID:23029473
- Entpd1: Entpd1<tm1Rdr>/Entpd1<tm1Rdr> PMID:10470077
- Grn: Grn<tm1.1Geno>/Grn<tm1.1Geno> PMID:22733568
- Msx1: Msx1<tm1Bero>/Msx1<tm1Bero> PMID:12874124
- E2f5: E2f5<tm1Dli>/E2f5<tm1Dli> PMID:9553039
- Psen1: Psen1<tm1Shn>/Psen1<tm1Shn> PMID:9160754; Psen1<tm1Tak>/Psen1<+> PMID:16377636
- Mid1: Mid1<tm1Mero>/Y PMID:20181585
- Scn8a: Scn8a<5J>/Scn8a<5J>
- Cd36: Cd36<em1(IMPC)Mbp>/Cd36<em1(IMPC)Mbp>
- Fgfr2: Fgfr2<tm2Ewj>/Fgfr2<+> PMID:20077479
- Pla2g6: Pla2g6<m1Sein>/Pla2g6<m1Sein>
- Lifr: Lifr<tm1b(EUCOMM)Hmgu>/Lifr<+>
- Morc2a: Morc2a<em1(IMPC)Wtsi>/Morc2a<em1(IMPC)Wtsi>
- Atr: Atr<tm1Ofc>/Atr<tm1Ofc> PMID:19620979
- Pak4: Pak4<tm1Amin>/Pak4<tm1Amin> PMID:14517283
- Polrmt: Polrmt<em1(IMPC)Mbp>/Polrmt<+>
- Nat8l: Nat8l<tm1.2Meck>/Nat8l<tm1.2Meck> PMID:26511242
- Egfl8: Egfl8<tm1.1(KOMP)Vlcg>/Egfl8<tm1.1(KOMP)Vlcg>
- Ubqln4: Ubqln4<em1(IMPC)Mbp>/Ubqln4<em1(IMPC)Mbp>
- Sox2: Sox2<tm2Skn>/Sox2<tm3Skn> PMID:15240551; Sox2<em1(IMPC)Mbp>/Sox2<+>
- Chrna6: Chrna6<tm1Nchx>/Chrna6<tm1Nchx> PMID:11850448
- Trabd2b (TraB domain containing 2B): Trabd2b<em2(IMPC)Ccpcz>/Trabd2b<em2(IMPC)Ccpcz>
- Sbf1: Sbf1<em1(IMPC)Mbp>/Sbf1<em1(IMPC)Mbp>
- Htt: Htt<tm1Mfc>/Htt<tm1Mfc> PMID:12926013
- Slc25a18: Slc25a18<em1(IMPC)Mbp>/Slc25a18<em1(IMPC)Mbp>
- Pah: Pah<em1Skym>/Pah<em1Skym> PMID:33790381
- Plxnb2: Plxnb2<tm1Rkun>/Plxnb2<tm1Rkun> PMID:17554007
- Map3k12: Map3k12<tm1Shir>/Map3k12<tm1Shir> PMID:17108173
- Rora (RAR-related orphan receptor alpha): Rora<sg>/Rora<sg> PMID:13912552
- App (amyloid beta precursor protein): App<tm1Ck>/App<tm1Ck> PMID:22336193
- Gpc1: Gpc1<em1(IMPC)Mbp>/Gpc1<em1(IMPC)Mbp>
- Sox4: Sox4<em1(IMPC)Mbp>/Sox4<+>
- Vldlr: Vldlr<tm1Her>/Vldlr<tm1Her> PMID:10380922
- Ncoa1: Ncoa1<tm1.1(KOMP)Vlcg>/Ncoa1<tm1.1(KOMP)Vlcg>
- Mc5r: Mc5r<em1(IMPC)Mbp>/Mc5r<em1(IMPC)Mbp>
- Upk1a: Upk1a<em2Mgef>/Upk1a<em2Mgef> PMID:36042152
- Gbe1: Gbe1<tm1Hoa>/Gbe1<tm1Hoa> PMID:21856731
- Lias: Lias<nehe>/Lias<nehe> PMID:20450902
- Nfix: Nfix<tm1.1Rmg>/Nfix<tm1.1Rmg> PMID:18477394
- Cabp4: Cabp4<tm1.1(KOMP)Vlcg>/Cabp4<tm1.1(KOMP)Vlcg>
- Lef1 (lymphoid enhancer binding factor 1): Lef1<tm2Rug>/Lef1<tm2Rug> PMID:10631168
- Cfap57: Cfap57<em1(IMPC)Mbp>/Cfap57<em1(IMPC)Mbp>
- Hmbs: Hmbs<tm2Uam>/Hmbs<tm3Uam> PMID:30615115; Hmbs<tm1.1Rjde>/Hmbs<tm1.1Rjde> PMID:30615115
- Tk2: Tk2<tm1Mihi>/Tk2<tm1Mihi> PMID:20940150
- Pax6: Pax6<em1(IMPC)Mbp>/Pax6<+>
- Cadps2: Cadps2<tm1Tfr>/Cadps2<tm1Tfr> PMID:17380209
- Igf1 (insulin-like growth factor 1): Igf1<tm1Ts>/Igf1<tm1Ts> PMID:7718235
- Nhlrc1: Nhlrc1<tm1(KOMP)Vlcg>/Nhlrc1<tm1(KOMP)Vlcg> PMID:21882344
- Pdk2: Pdk2<em1(IMPC)Mbp>/Pdk2<em1(IMPC)Mbp>
- Marcksl1: Marcksl1<tm1Stl>/Marcksl1<tm1Stl> PMID:8700893
- Tle3: Tle3<em1(IMPC)Mbp>/Tle3<em1(IMPC)Mbp>
- Prdm15: Prdm15<tm1a(EUCOMM)Wtsi>/Prdm15<tm1a(EUCOMM)Wtsi> PMID:31950080
- L2hgdh: L2hgdh<Gt(DC0625)Wtsi>/L2hgdh<Gt(DC0625)Wtsi> PMID:25763823
- Cacna1c: Cacna1c<tm2Itl>/Cacna1c<+> PMID:24371506
- Edaradd (EDAR associated via death domain): Edaradd<cr>/Edaradd<cr> PMID:896803
- Chsy1: Chsy1<em1(IMPC)Mbp>/Chsy1<em1(IMPC)Mbp>
- Twist1: Twist1<em1(IMPC)Rbrc>/Twist1<+>
- Tor1a: Tor1a<tm1Calak>/Tor1a<tm1Calak> PMID:27168150
- Mks1: Mks1<tm1a(EUCOMM)Wtsi>/Mks1<tm1a(EUCOMM)Wtsi> PMID:23454480
- Epha7: Epha7<tm1Jf>/Epha7<tm1Jf> PMID:15713841
- Celsr1: Celsr1<em1(IMPC)Mbp>/Celsr1<+>
- Hexa: Hexa<tm1Rlp>/Hexa<tm1Rlp> PMID:7937929
- Eml1 (echinoderm microtubule associated protein like 1): Eml1<tm1.2Ics>/Eml1<tm1.2Ics> PMID:31173351
- Letm1: Letm1<Gt(DD0926)Wtsi>/Letm1<+> PMID:23716663; Letm1<Gt(CC0204)Wtsi>/Letm1<+> PMID:23716663
- Fgf15: Fgf15<tm1.1(KOMP)Vlcg>/Fgf15<+>
- Lrp2: Lrp2<27SH>/Lrp2<27SH> PMID:22555591
- Syn2: Syn2<tm1Pggd>/Syn2<tm1Pggd> PMID:9513186
- Dlg5: Dlg5<tm1Vv>/Dlg5<tm1Vv> PMID:17765678; Dlg5<tm1b(EUCOMM)Wtsi>/Dlg5<+>
- Nav1: Nav1<em1(IMPC)Mbp>/Nav1<em1(IMPC)Mbp>
- Atp6ap1: Atp6ap1<tm1Mhzh>/Atp6ap1<tm1Mhzh> PMID:22087256
- Trpc2: Trpc2<em1(IMPC)Rbrc>/Trpc2<em1(IMPC)Rbrc>
- Cacna1a: Cacna1a<tm1Fcr>/Cacna1a<tm1Fcr> PMID:11344116
- Taar3: Taar3<em1(IMPC)Mbp>/Taar3<em1(IMPC)Mbp>
- Arl5c: Arl5c<tm1.1(KOMP)Vlcg>/Arl5c<tm1.1(KOMP)Vlcg>
- Mmut: Mmut<tm1Cpv>/Mmut<tm1Cpv> PMID:17937813; Mmut<tm1Pai>/Mmut<tm1.1Mrb> PMID:27519416
- Gm2a: Gm2a<tm1Rlp>/Gm2a<tm1Rlp> PMID:9223328
- Efna2: Efna2<tm1Jgf>/Efna2<tm1Jgf> PMID:15713841
- Foxg1 (forkhead box G1): Foxg1<tm1(cre)Skm>/Foxg1<+> PMID:17640820; Foxg1<tm1M>/Foxg1<+> PMID:17640820
- Oxtr: Oxtr<tm1Wsy>/Oxtr<tm1Wsy> PMID:18356275
- Casp9: Casp9<tm1Flv>/Casp9<tm1Flv> PMID:15156583
- Limk1: Limk1<tm1Zpj>/Limk1<tm1Zpj> PMID:12123613
- Fmc1: Fmc1<tm1b(EUCOMM)Wtsi>/Fmc1<+>
- Pth1r: Pth1r<tm1a(EUCOMM)Hmgu>/Pth1r<tm1a(EUCOMM)Hmgu>
- Chrnb2: Chrnb2<tm1Jpc>/Chrnb2<tm1Jpc> PMID:7870173; Chrnb2<tm1Jpc>/Chrnb2<tm1Jpc> PMID:11344259
- Hspg2: Hspg2<tm1Ref>/Hspg2<tm1Ref> PMID:10579729
- Rgn: Rgn<tm1Aish>/Y PMID:16500693
- Prnp: Prnp<tm3(PRNP*129V)Tkit>/Prnp<tm3(PRNP*129V)Tkit> PMID:17709374; Prnp<em2.1(Prnp*D178N)Jwat>/Prnp<em2.1(Prnp*D178N)Jwat> PMID:39087478; Prnp<em3.1(Prnp*E200K)Jwat>/Prnp<em3.1(Prnp*E200K)Jwat> PMID:39087478
- Col4a2: Col4a2<ENU415>/Col4a2<+> PMID:17179069; Col4a2<ENU4003>/Col4a2<+> PMID:17179069; Col4a2<ENU4020>/Col4a2<+> PMID:17179069
- Fbn2: Fbn2<em1(IMPC)Rbrc>/Fbn2<em1(IMPC)Rbrc>
- Hdc: Hdc<tm1Nagy>/Hdc<tm1Nagy> PMID:12960041
- Traf6: Traf6<tm2a(EUCOMM)Wtsi>/Traf6<tm2a(EUCOMM)Wtsi>
- Zfp445: Zfp445<tm1b(EUCOMM)Hmgu>/Zfp445<tm1b(EUCOMM)Hmgu>
- Bhlha9: Bhlha9<tm1.1(KOMP)Vlcg>/Bhlha9<tm1.1(KOMP)Vlcg>
- Qars1: Qars1<em1(IMPC)Mbp>/Qars1<+>
- Klf7: Klf7<tm1Rmz>/Klf7<tm1Rmz> PMID:15964824
- Cln3: Cln3<tm1Nbm>/Cln3<tm1Nbm> PMID:10527801; Cln3<tm1Blda>/Cln3<tm1Blda> PMID:17855597
- Snap25: Snap25<tm1Mcw>/Snap25<tm1Mcw> PMID:12451131
- Vangl2: Vangl2<Lp>/Vangl2<Lp>
- Chrna4 (cholinergic receptor, nicotinic, alpha polypeptide 4): Chrna4<tm1Jpc>/Chrna4<tm1Jpc> PMID:10235262
- Ank2: Ank2<em1Bnt>/Ank2<em1Bnt> PMID:31285321
- Spred1: Spred1<em1(IMPC)Ccpcz>/Spred1<em1(IMPC)Ccpcz>
- Sod2: Sod2<tm1Cje>/Sod2<tm1Cje> PMID:15721992
- Fmo5: Fmo5<em1(IMPC)Mbp>/Fmo5<em1(IMPC)Mbp>
- Dlg3: Dlg3<tm1Grnt>/Y PMID:27466188
- Zbtb16: Zbtb16<em1(IMPC)Mbp>/Zbtb16<em1(IMPC)Mbp>
- Ywhae: Ywhae<tm1Awb>/Ywhae<tm1Awb> PMID:12796778
- H1f10: H1f10<tm1.1(KOMP)Vlcg>/H1f10<tm1.1(KOMP)Vlcg>
- Naa10: Naa10<em1(IMPC)Mbp>/Y
- Galc: Galc<twi>/Galc<twi> PMID:12270695
- Atp7b: Atp7b<tx-J>/Atp7b<tx-J>
- Selenot: Selenot<em1(IMPC)Mbp>/Selenot<em1(IMPC)Mbp>
- Gch1: Gch1<em1Ypt>/Gch1<em1Ypt> PMID:30742839
- Cul3: Cul3<em1Limi>/Cul3<+> PMID:33727673
- Clcn2: Clcn2<tm1Tjj>/Clcn2<tm1Tjj> PMID:17567819
- Tmem237: Tmem237<tm1b(EUCOMM)Hmgu>/Tmem237<+>
- Bag5: Bag5<em1(IMPC)Mbp>/Bag5<em1(IMPC)Mbp>
- Nos1: Nos1<tm1Plh>/Nos1<tm1Plh> PMID:16246868
- Meis1: Meis1<tm1Ngc>/Meis1<tm1Ngc> PMID:14713950
- Col4a1: Col4a1<ENU6005>/Col4a1<+> PMID:17179069; Col4a1<D456>/Col4a1<+> PMID:17179069; Col4a1<F247>/Col4a1<+> PMID:17179069
- Lrrcc1: Lrrcc1<tm1b(EUCOMM)Wtsi>/Lrrcc1<tm1b(EUCOMM)Wtsi>
- Sox21: Sox21<em1(IMPC)Mbp>/Sox21<em1(IMPC)Mbp>
- Hsf1: Hsf1<tm1Ijb>/Hsf1<tm1Ijb> PMID:15183515
- Grip1: Grip1<eb>/Grip1<eb> PMID:10974668
- Atg5 (autophagy related 5): Atg5<tm1Nmz>/Atg5<tm1Nmz> PMID:16625204
- Ptgis: Ptgis<em1(IMPC)Mbp>/Ptgis<em1(IMPC)Mbp>
- Foxb1: Foxb1<tm2Pgr>/Foxb1<tm2Pgr> PMID:10662642
- Cnpy4: Cnpy4<em1(IMPC)Ccpcz>/Cnpy4<em1(IMPC)Ccpcz>
- Fubp1 (far upstream element (FUSE) binding protein 1): Fubp1<tm1.1Dlev>/Fubp1<tm1.1Dlev> PMID:26774856
- Tulp3: Tulp3<tm1Jng>/Tulp3<+> PMID:11406614
- Frem1: Frem1<heb>/Frem1<heb> PMID:6793660
- Trp53bp2: Trp53bp2<tm1Xlu>/Trp53bp2<tm1Xlu> PMID:20619750
- B9d2: B9d2<tm1a(EUCOMM)Wtsi>/B9d2<tm1a(EUCOMM)Wtsi>
- Pcdh10: Pcdh10<tm1Lex>/Pcdh10<tm1Lex> PMID:17721516
- Tnfrsf11b: Tnfrsf11b<em1(IMPC)Mbp>/Tnfrsf11b<em1(IMPC)Mbp>
- Kif6: Kif6<em1(IMPC)Ccpcz>/Kif6<em1(IMPC)Ccpcz>
- Col18a1 (collagen, type XVIII, alpha 1): Col18a1<tm1Hms>/Col18a1<tm1Hms> PMID:15254016
- Ddhd2: Ddhd2<tm1Crv>/Ddhd2<tm1Crv> PMID:25267624
- Pkhd1: Pkhd1<tm1Gwu>/Pkhd1<tm1Gwu> PMID:18235088
- Cfap91: Cfap91<em1(IMPC)Mbp>/Cfap91<em1(IMPC)Mbp>
- Tpp1: Tpp1<tm1Plob>/Tpp1<tm1Plob> PMID:18343701; Tpp1<tm1.1Plob>/Tpp1<tm1.1Plob> PMID:18343701
- Pax2: Pax2<tm1Pgr>/Pax2<tm1Pgr> PMID:8951055
- Suz12: Suz12<tm1Xmir>/Suz12<+> PMID:19535498
- Fkrp: Fkrp<tm1Itl>/Fkrp<tm1Itl> PMID:20675713
- Tph2: Tph2<em1(IMPC)Mbp>/Tph2<+>
- Slc25a12: Slc25a12<Gt(OST123999)Lex>/Slc25a12<Gt(OST123999)Lex> PMID:15987682
- Islr2: Islr2<tm1.1Ddg>/Islr2<tm1.1Ddg> PMID:24930700
- Patz1: Patz1<tm1Pchi>/Patz1<tm1Pchi> PMID:22886576
- Gli3: Gli3<Xt-J>/Gli3<Xt-J> PMID:8387379; Gli3<Xt>/Gli3<Xt> PMID:6049666; Gli3<tm1.2Zllr>/Gli3<Xt-J> PMID:22465667
- Htra2: Htra2<mnd2>/Htra2<mnd2> PMID:12009762
- Id3: Id3<em1(IMPC)Mbp>/Id3<em1(IMPC)Mbp>
- Erbb3: Erbb3<tm1Gne>/Erbb3<tm1Gne> PMID:9362461
- L1cam: L1cam<tm1Sor>/Y PMID:9580664
- Ttc21b: Ttc21b<aln>/Ttc21b<aln> PMID:11818962
- Rala: Rala<tm1a(EUCOMM)Wtsi>/Rala<tm1a(EUCOMM)Wtsi>
- Dnaaf11: Dnaaf11<tm1.2Hmd>/Dnaaf11<tm1.2Hmd> PMID:27353389

Phenotype: abnormal brain morphology
any structural anomaly of the brain, one of the two components of the central nervous system and the center of thought and emotion; controls coordination, bodily activities and the interpretation of information from the senses (sight, hearing, smell, etc.)
Identifier: MP:0002152
Synonyms: abnormal brain structure; brain structure abnormalities
Parent terms: is a abnormal nervous system morphology
Child terms with annotated genes: abnormal brain size (383); abnormal forebrain morphology (1084); abnormal hindbrain morphology (496); abnormal brain development (678); abnormal brain ventricular system morphology (418); abnormal brain interneuron morphology (37); abnormal postnatal subventricular zone morphology (24); abnormal brain vasculature morphology (81); abnormal brainstem morphology (237); abnormal brain white matter morphology (213); abnormal brain iron level (6); increased brain tumor incidence (11); abnormal brain zinc level (5); abnormal brain copper level (6); cerebral edema (9); decreased brain plasmalogen level (1); brain atrophy (25); abnormal brain cholesterol level (10); abnormal circumventricular organ morphology (31); basal brain tissue herniation (1); abnormal brain glycogen level (5); brain lesion (51); calcified brain (2); abnormal brain manganese level (1)
